Organism: Homo sapiens
Source: miEAA, GO Annotations indirect mature

microRNAs (1):
hsa-miR-26b-5p

microRNA set: purine nucleotide binding (GO:0017076)
